Organism: Gallus gallus
Source: Gene Ontology annotations
Aspect: biological process
Evidence codes: IEA electronic annotation

Genes annotated directly (1):
- APP (amyloid beta precursor protein): involved in, IEA

Further genes annotated to more specific terms (6):
LRRK2, A0A8V0YDX3, STX1A, CBLN1, CUX2, RELN

GO term: modulation of excitatory postsynaptic potential
Any process that modulates the frequency, rate or extent of excitatory postsynaptic potential (EPSP). EPSP is a process that leads to a temporary increase in postsynaptic potential due to the flow of positively charged ions into the postsynaptic cell. The flow of ions that causes an EPSP is an excitatory postsynaptic current (EPSC) and makes it easier for the neuron to fire an action potential.
Identifier: GO:0098815
Parent terms: is a regulation of signal transduction; is a regulation of nervous system process; is a regulation of membrane potential; is a modulation of chemical synaptic transmission
Regulates: regulates excitatory postsynaptic potential
Child terms with annotated genes: regulation of mini excitatory postsynaptic potential (1); negative regulation of excitatory postsynaptic potential (2); positive regulation of excitatory postsynaptic potential (4)
